# TERF1 (telomeric repeat binding factor 1)

Organism: Homo sapiens
Source: ChEA3 tissue library, prostate
Content: genes co-expressed with the factor in samples of this tissue

Co-expressed genes (300):
CCDC66 ZNF616 SPEF2 ELOC C8orf34 TEX9 ZNF37A RBM28 ZNF506 LCLAT1 EFHC1 ARHGAP28 KCNV1 TOGARAM2 PPIP5K2 FRK ZNF549 ASB3 SCGB3A2 ZNF493 CCDC122 ZNF440 HHLA1 NOPCHAP1 CLN5
FGF5 ZNF347 WHAMMP2 VPS13B ZNF519 FGF13 ZNF675 NXNL2 ZNF37BP MIPOL1 RPAP2 CRYBB2P1 PHF3 RPS6KA5 ZDHHC15 UGGT2 HLA-DQA1 TMEM45A WDPCP INTU B4GALNT2 ORC4 ZNF333 ZNF562 OPHN1
KCNE4 PTH2R FAM241A KPNA5 ZNF844 ZFP14 ATXN3 SULT1B1 PCDHA4 KYNU KIR3DX1 MTRFR ATP9B TBC1D32 ZNF548 TMEM212 ZNF670-ZNF695 ASTN2 ZNF431 ZNF557 FSIP2 PWWP2A CCDC125 TYW5 CMSS1
C4BPB RPP14 ZNF667 FAM47E ZC3H11D NAPG CFAP54 ATP10B LLPH CSMD3 LRRK1 SFT2D2 RP11-455G16.1 MCFD2 HTN1 ZNF611 ZNF441 ZNF382 ZNF85 MCF2L2 TMEM67 FAM228B ZNF26 ADAM32 TPH2
CEP43 C9orf85 ABCC9 CYB5R4 XRCC2 FAM227A ALG11 TBC1D8B BLOC1S6 NIBAN3 CPLANE1 RP11-307A17.2 CA5B ZC3H14 METTL8 CFAP69 REL STK3 ZNF426 CACNA1A CDKL5 LRRC57 KLRD1 AKR1B15 CYSLTR1
ZNF44 ZNF788P TCAF2 ZNF445 LIMS1 ZNF793 KLHL33 PHF20L1 TMC2 ZSCAN30 HTN3 MX2 ANKLE1 INO80C AL023806.1 ABCA9 ZNF470 ERVW-1 RP11-153M7.3 ODF2L SPC25 XKR9 ZNF233 KIAA1328 HERC2P8
NEDD4 SLC27A5 SPATA6L UTS2B DDHD1 HERC2P5 LDHAL6CP MTO1 GPALPP1 EYS SHPRH ZNF674 ANKRD36BP2 GOLGA4 PDE6A PARP15 SHC4 ASPA ZNF713 ZNF480 ARHGEF9 TTC7B OLA1P3 XAF1 ZNF471
FAM221A FTO ANKRD36 TIGD1 MGAT4C GADL1 PAAF1 ZNF665 SP100 LINC02898 CCDC169 PAG1 STAU2 GPR155 GPR137C ACSM2A TMEM182 SAG TET2 GPLD1 SLC35E3 OR7E94P USP8 WTIP GPR82
CYB5R5 KATNAL2 ZNF430 GIGYF2 SLFN12L ACSBG1 ITK ADAMTSL3 SHISA9 HELB HTRA4 RP11-10O17.1 POU5F2 TFPI ZNF791 MAB21L3 MPV17L EFCAB6 DYNAP BPTF RUFY2 CACNG8 ABRAXAS1 TMEM192 ZNF621
AC008072.1 RP11-484L7.2 KRABD5 C12orf76 WHAMMP3 ZBTB25 SBSPON ANKS4B PPP2R2B UEVLD STK33 IFT54 ZNF200 DNAJC10 CLASP2 GLIPR1L2 ARHGAP15 SMAD2 MBD5 MYORG BCAS3 PLEKHA5 GSG1 REXO1L1P ZKSCAN3
ABCA6 SPTLC3 CACNB4 TCTN1 ZNF704 AC109486.1 ZNF551 TBCK HOOK3 SLC60A2 ZNF280D ZNF850 SREK1 CAPS2 APOL4 DAAM1 ALMS1 FBXL2 CCDC30 TRMT9B HERC2P9 RGS22 EPPIN LTO1 SULT1C5P
ICA1L AC073333.1 KIAA2012 EIF2AK2 SCAI SSTR2 CSPP1 ZNF439 SOX6 SLC14A2 ZNF8 DCDC1 INTS6 ARL10 PUS7L ORAI2 SRD5A1 NIPAL2 ABHD12B NME7 CENPC TRIM72 USP49 DOCK4 CCDC144A
